microRNA set: PLGRKT
Species: Homo sapiens
Database: miEAA, NPInter precursor

microRNAs (2):
hsa-mir-181c hsa-mir-181d
